# sterol metabolic process

Organism: Caenorhabditis elegans
Source: Gene Ontology annotations
Aspect: biological process
Evidence codes: IEA electronic annotation; IGI genetic interaction; IMP mutant phenotype

The chemical reactions and pathways involving sterols, steroids with one or more hydroxyl groups and a hydrocarbon side-chain in the molecule.

Genes annotated directly (3):
- tat-4 (Phospholipid-transporting ATPase): involved in, IGI with tat-3 PMID:18831765; IMP PMID:18831765
- T24H7.9 (GyrI-like small molecule binding domain-containing protein): involved in, IGI with tat-3 PMID:18831765; IMP PMID:18831765
- tat-3 (Phospholipid-transporting ATPase): involved in, IGI with tat-4 PMID:18831765

Genes annotated directly: involved in, IEA (5):
gba-4 gba-1 gba-3 arv-1 gba-2

Further genes annotated to more specific terms (15):
- Y62E10A.6 (NADPH:adrenodoxin oxidoreductase, mitochondrial)
- mvk-1 (GHMP kinase C-terminal domain-containing protein)
- F32D8.13 (Phosphomevalonate kinase)
- hosl-1 (Hormone-sensitive lipase)
- hmgr-1 (3-hydroxy-3-methylglutaryl coenzyme A reductase)
- F49E12.10 (Fatty acid hydroxylase domain-containing protein)
- Y48B6A.13 (Diphosphomevalonate decarboxylase)
- strm-1 (Sterol 4-C-methyltransferase strm-1)
- F35C8.5 (Cholesterol 25-hydroxylase-like protein)
- drd-1 (Fatty acid hydroxylase domain-containing protein)
- hsd-1 (3beta-hydroxysteroid dehydrogenase/Delta(5)-Delta(4) isomerase 1)
- dhcr-7 (7-dehydrocholesterol reductase)
- mboa-1 (O-acyltransferase)
- dhcr-24 (Delta(24)-sterol reductase;Delta(24)-sterol reductase homolog dhcr-24)
- daf-36 (Cholesterol 7-desaturase)

Identifier: GO:0016125
Synonyms: sterol metabolism
Parent terms: is a steroid metabolic process
Child terms with annotated genes: cholesterol metabolic process (9); sterol biosynthetic process (11); zymosterol metabolic process (1)
